Organism: Homo sapiens
Source: Harmonizome dataset Pathway Commons Protein-Protein Interactions
Set type: interacting protein
Association: protein-protein associations from low-throughput or high-throughput protein-protein interaction data
Measurement: association by data aggregation

Genes (731):
SMC2 CCDC50 SPTBN1 PRKCD SLC25A5 PLEKHF2 RINT1 VDAC2 BIN1 WASL ADRM1 STX5 RALA MED8 DSC3 TRRAP PLIN3 GNAS KIFC1 RABL3 MAP2K4 CHMP1B MED12 TBC1D4 PPP1CA
TPX2 ESYT1 ANXA1 STAT1 ATP5PO VAT1 LRPPRC LILRB2 CAD MDN1 COG3 MAPK1 FLOT1 LIN7C AHNAK MED9 RAB14 PSEN1 RAB18 DDB1 SEPTIN14 HSPA5 TEC EPS8L2 B3GNT1
NIBAN2 RAP2B VPS29 LRP10 NLRX1 PLS1 RAB33B ILKAP PRKCSH ANXA2 LILRB1 AP1M2 NDUFS2 GOSR1 DST RANGAP1 ATP6V1H MOSPD2 PSMA6 PSMB6 PPP1R9B PPP6C ATAD3B EHD1 ARFGEF1
ATP6V1G1 CAB39 RFC3 LPCAT1 GLYR1 NUP50 PLEKHA2 ANXA7 GRIPAP1 KLHDC2 TUBA1C GOT2 ARAP1 UCHL3 CLPX RAD23B ATM BET1 AGPS AGK ARL1 USP8 TFRC RIF1 SMAD2
RHOT1 PSMC6 PDCD6IP STAM COG4 CLTC STAG1 MCM3 IPCEF1 PGRMC1 CYP51A1 PPP5C EPB41L2 VAPA SNX2 ATAD3A VPS26A NIPSNAP1 STX3 RAC1 GCN1 SLC7A5 VPS33B KIR2DS2 LRCH4
STX16 PRMT1 ATG7 AIDA COMT BLOC1S6 USE1 RASL11A EXOC1 ATP6V1C1 ATP5F1B DCTN3 TP53BP2 USP9X RPL3 SPECC1L STX17 RACGAP1 NUDC PPM1A CD8A TRIM24 KIR2DL2 VAMP8 DHCR7
AKT1S1 ZFYVE1 YWHAZ PITPNB PDCD6 GNA11 PLEKHG3 TRAP1 MMS19 CCND1 SYNE2 SEPTIN10 SNX3 ACSL4 CHMP1A AUP1 NDUFS3 FAF2 GRB2 JAK1 LMAN1 PSMA1 PTP4A1 HCFC1 SCAMP1
SNX5 MAD2L1 RAB1A ARCN1 RIMS1 IQGAP2 CTNND1 KPNA2 NEDD8 IQGAP3 RUVBL1 TRIM28 RPS6KA5 TAPBP APMAP GPRC5A PLEK2 RTN3 EIF3L CDC5L MED15 EXOC5 SGK3 SDF4 MSN
DNAJB12 GMPS ECSIT CALM1 DYNC1LI2 MED17 NUP205 PIN1 VPS36 ZWILCH AP2A1 STX4 HEATR1 NSDHL UBE3C TJP1 COMMD3 PDS5A LRRC59 TRIP13 RAB23 WRNIP1 GDPD1 GOPC ATP5F1A
SMC3 RNF139 RAPGEF4 LETM1 SDF2 PTK2 ERLIN2 PLEKHH1 RAB4A RANBP17 SWAP70 PLEKHA5 STX12 SARS1 ERGIC3 MED13 EIF2B4 MED16 URGCP ZWINT AIFM1 ANXA11 TANK CBR1 HAX1
TLN2 CASK VPS4A DYNC1H1 SYK SMAD4 CSNK2A2 COPB2 RTN4 DIDO1 ARL8B AP2B1 TAP1 MVP APP MOGS CENPV CPNE1 RSF1 OSBPL10 KIR2DL1 PRKAG1 TNFAIP8 CDC42BPB RAP1A
ATR EHD4 KLC4 YME1L1 CALR CTNNB1 MAPK7 IPO7 VTA1 SMC4 FLNB CDK1 SLC25A33 SEL1L NOMO1 UNC93B1 VPS51 GDI2 MTDH SPAG5 PRKAR2A PPP4R3A SEPTIN7 COPE YBX1
SLC25A3 CACYBP SCFD1 RPN1 KIF4A RAB17 EIF2B3 IMPDH2 RNF213 SKP1 PSME3 RAB10 ANXA5 HECTD1 ULK3 SFT2D3 ACTN4 CLPTM1 TMEM161A DNAJB11 NRBP1 MYO7B STEAP3 MED29 FNBP1L
FGD4 KIR2DS4 ANXA9 SLC3A2 EIF2D CPNE3 KIF1A PRKAB1 TBCA ARF1 STXBP2 TMED10 MED13L KLC1 ATP2A2 ANXA6 CISD2 SNX1 SNX12 VPS25 GNAI2 NOP58 HSPD1 MTOR CTPS1
EXOC8 PIKFYVE PTOV1 MED24 EIF2B5 FBXO6 VAMP3 VPS33A HACD3 ALDH3A2 BAZ1A CDK19 STARD5 VASP IQGAP1 CLPB CSNK1A1 TOMM70 COX4I1 UHRF1 HTT SCFD2 PON2 CDK4 ESYT2
BCCIP SDF2L1 ASPSCR1 PLA2G4A VTI1A ARHGAP35 SMC1A YWHAE BCAP31 IPO8 TRAPPC3 ATP6V1A MAPKAPK3 SRPRB MON2 ANXA3 LAMP1 AP3D1 CDK5 SCAMP2 COPA PLA2G4B ZFPL1 ZW10 DYNC1I2
EXOC4 CHMP5 SRP68 PPP1CB EPHA2 ARL2 ACAP2 WASHC2A MED27 ERGIC1 SCAMP3 DOCK6 ATP6V1E1 SEC61B VAV2 CNPY3 SPTLC1 ABR CSTF1 ATP6V0D1 ATP5PB CAPRIN1 KLC2 COPZ1 RHEB
ATG5 GIGYF2 XPO4 SUCLA2 VPS16 YWHAB B2M MAPK8IP3 POLR2B ACSL1 PDCD4 RDH11 LMO7 STXBP3 ANKRD11 KIR2DL3 STARD10 PHGDH PSMB4 GANAB LGR5 PYCR2 SACM1L DGKK FANCD2
PRKDC GNAI3 GOSR2 NCAPG DYNC1LI1 AKAP8L STT3A NCLN ARL8A P4HB TOR1AIP1 ACSL3 XPO5 RALB PGAM5 GLUD1 TUFM CFL1 PTPN1 PHB1 ERLEC1 USH1C ATP5F1C MAPRE1 PSMA2
RAB21 EXOC2 LMAN2 ASAH1 DNAJA2 VDAC1 NSMCE3 ATP1B3 PTGES2 ARHGEF10L CLTA FAR1 KIF20B RAB11B TAGLN2 SEC61A1 RAB6A SCP2 PDS5B PPP2CA PPP1R7 TUBA1B SNF8 GOLGA2 RSU1
EIF2B1 RAB7A PRRG4 RABEP1 STT3B DHRS7B ACOT11 EPS8L3 CNN2 MAPK3 TMED9 SEC22B RAB13 TRAFD1 PIK3C2B HM13 TNPO1 PLEC CCNC CADPS2 RAB5B EXOC3 CXCR4 OSBP HGS
SEC23A SIGMAR1 VCP STAT3 FDFT1 ARHGAP8 EXOC6 RAB11A COPG1 EPS8 CDC25A CHD3 CDIPT CHP1 STX18 RAB3GAP1 HADHA EMD MAP2K3 AP1G1 GAA DNAJA1 TUBB4B GNAI1 SNX13
PLEKHA7 ACAT1 ADRB2 TAP2 NRAS ATP6V0C VAC14 RAB35 TRAPPC4 ATP1A1 UBC MED23 RAB2A TBCD DNMBP GBF1 DOCK5 SYNJ2BP TXLNG ARL6IP1 HLA-A BCAP29 GPAT4 SEPTIN2 DUSP3
NUP93 ATP2B4 PCK1 MAPK8 TIMM50 NUDT21 TM9SF1 TM9SF4 ERLIN1 SAR1A RAB9A KIF2A CYB5R3 NSF EIF2B2 PCNA ATP6V1B2 ITM2B MAPK14 RRAS2 TTI1 SPTLC2 ARF4 PITPNA GNPAT
TJP2 SCO2 CHD4 NUP210 PGRMC2 FUT8 SNX4 KIF5B XPOT COPB1 LTA4H SNAP23 MED4 RABAC1 ANXA4 ADAM10 RHOA SEPTIN9 PRAF2 PSMD6 SNPH PHB2 RHPN2 XPO7 SEC31A
CERS1 YWHAG HSD17B12 HUWE1 SEPTIN11 XPO1 RMND1 GNB1 DOCK1 SHB BLOC1S5 CDC42 SCCPDH IST1 DNM2 FRMPD3 EXOC7 GSTM3 RAB5C CHMP2A MTX1 PKN2 VAMP7 RANBP1 TLN1
AFG3L2 WASF2 SUMO1 LGMN MYOF TBC1D15 MED26 DGKQ GOLIM4 DDX20 SRP72 VPS37B RABL6 PPT1 STAMBPL1 RDH13 CLCC1 POLR2A HSPA1B VPS4B UNC45A MED25 VIPAS39 DPM1 VPS28
GOLPH3 DCTN2 BATF2 SNX14 RHOT2 GSK3B ATP6V1C2 BAZ1B VPS18 RACK1 SCARB2 DHRS7 SLC30A9 RAB5A SEPTIN8 LMBR1 RBX1 RAB8A MED20 ELMO3 VAPB RAN CANX STOML2 MYH9
DIAPH1 TXLNA NAPG MED14 HLA-B HOOK1 TOM1 MCM2 SUN1 MARK2 RPL14 RAI14 ATP6V1D RAP1GDS1 CIP2A PCBP1 TMX1 EPHX1 HSPA8 OSBPL8 VPS35 DDOST YWHAQ PIK3R1 EIF3F
RAB19 RAB43 ARFGEF2 UGGT1 CKAP5 CKAP4

Set: HLA-C
major histocompatibility complex, class I, C. HLA-C belongs to the HLA class I heavy chain paralogues. This class I molecule is a heterodimer consisting of a heavy chain and a light chain (beta-2 microglobulin). The heavy chain is anchored in the membrane. Class I molecules play a central role in the immune system by presenting peptides derived from endoplasmic reticulum lumen. They are expressed in nearly all cells. The heavy chain is approximately 45 kDa and its gene contains 8 exons. Exon one encodes the leader peptide, exons 2 and 3 encode the alpha1 and alpha2 domain, which both bind the peptide, exon 4 encodes the alpha3 domain, exon 5 encodes the transmembrane region, and exons 6 and 7 encode the cytoplasmic tail. Polymorphisms within exon 2 and exon 3 are responsible for the peptide binding specificity of each class one molecule. Typing for these polymorphisms is routinely done for bone marrow and kidney transplantation. Over one hundred HLA-C alleles have been described [provided by RefSeq, Jul 2008] (NCBI Entrez Gene Database, 3107)
Link: http://www.ncbi.nlm.nih.gov/gene/3107
